fusiform gyrus, left, bank of the its
Homo sapiens, Harmonizome dataset Allen Brain Atlas Adult Human Brain Tissue Gene Expression Profiles

Set type: tissue
Association: gene-tissue associations by differential expression of gene across tissues
Measurement: gene expression by microarray

High expression (96):
MGP, ERLEC1P1, FHAD1, GLP2R, SEMA4A, FGL1, FOXRED2, CTU2, NPPA, SP8, LIPH, IFT25, OTUD5, GRB2, FN3KRP, SLC39A4, SLBP, ZNF497, MAP2K1, RBBP7, ENO1, PRPH2, OAZ1, SLC25A18, STIM1,
CORO1A, HHIPL2, ARF1, DKK3, GOT1L1, EARS2, DNAL4, AHR, ASH2L, SLC22A9, EXD1, M1AP, GALNT11, PTPRF, SGSM2, RBSN, NPTX2, COG1, TSPOAP1, WNT10B, YIPF1, MTCH1, ACTG1, BLTP2, KLK5,
C2orf69, CD244, SNAPC5, PSMG3-AS1, EIPR1, GPI, TRIML2, ENTPD6, LRCOL1, LOC440895, AZIN1, HERC2, DDOST, CALHM2, BHMT, CGREF1, SNCA, STK25, ARMC10, ARL9, SH2B3, PYDC2, DAGLB, MPI, PUS1,
TIMM10, MTPN, ARL4A, FADS3, HOPX, USP7, GNMT, ATP5MC1P5, EI24, NOL9, BYSL, LOC653513, SNAP47, C5orf34, LTK, GPT2, ANXA8, NDUFC2, IVD, EPHA3, TWIST1

Low expression (195):
PLAUR, PICSAR, DTX2, MIER3, RNU12-2P, ITIH6, TAS2R50, AMDHD1, HSBP1L1, CD2, ACE, ARHGEF5, KCND1, CGAS, TAP2, TRIM21, OXT, CALHM3, NFKB2, FPGT, GSTA3, C4orf33, LY6S-AS1, HSPB2, C6orf132,
SP6, SERPINB9, LINC01565, ACTL10, TPP2, LINC00997, TMIGD2, NRG2, F11, BMF, LMNTD2, ST14, ETV3, ZCCHC10, NPBWR2, ESR1, MAP2K7, RFX1, SUPT20H, XYLT2, C5orf46, PCNX3, LINC00029, NRG1, FAM187B,
FOXN1, CEP85L, FOXN4, FOXE1, CST2, PRSS8, C6orf47, CCDC185, ODAD1, GPHB5, JARID2, RNPS1P1, THOC6, CCDC78, AOC1, NPY6RP, C19orf44, MXD3, PYM1, ZSCAN2, KBTBD13, SIX5, HASPIN, DND1P2, NFKBIZ,
ESPN, DBX1, KRTAP4-5, H1-4, LEMD2, ASIC3, PRRX1, CLDN19, CSF1, LINC00926, CD3E, MTG1, CLDN6, CIROZ, LINC00467, PROSER2, PGBDF, STK26, HSPC081, ASF1B, KRT71, ESF1, KRTAP19-1, HTR3C, BPIFB2,
NFXL1, MEIS3P1, BTN2A3P, DNAAF8, TBX21, TBCEL, C1QTNF8, DCST2, AKR1B10, DGKQ, USP45, SMAGP, TRIM42, SLC16A3, VGLL2, MRGPRE, PCDHA13, ZNF157, SYNRG, TRABD, FZD10, TRIM65, PITX2, CELA1, H2AC17,
IPMK, H3C10, LINC00472, NUDT8, ZNF621, FAM222B, C1GALT1C1, ZNF525, WWOX, SLC35G1, SLC67A2, ZNF252P, UCMA, QRFP, WDR75, FCRL5, SPDYE2, AZU1, CHST4, ANKRD33, F9, ZNF619, CDX1, DCAF17, TAT,
ZNF746, OR3A1, ANKRD53, TDRD3, UPK3B, COTL1, BMP1, PMFBP1, COL4A4, REEP4, H2AB2, GFRA3, SPINK6, SKAP1, FAM120C, SCIMP, SH2B2, BTN3A2, PAX5, RFX5, BHLHA15, LOC644422, SNX12, SUN5, TMEM89,
CSNK1A1P1, RAG1, ANKRD22, TMEM72, ACKR4, COL6A6, H2AC12, DUOXA2, KLK2, EPHX3, PRKAA1, LOC100131582, EN2, GPHA2, COLEC12, CFAP161, MACC1, CABP4, SYNE3, XPNPEP2
